# calcium

Organism: Homo sapiens
Source: Harmonizome dataset Phosphosite Textmining Biological Term Annotations
Set type: biological term
Association: protein-biological term associations by occurrence of biological term in abstracts of publications describing phosphosite on protein
Measurement: association by text-mining

Genes (619):
ABI1, ACACA, ACACB, ACE, ACLY, ADCY3, ADRA2A, AGER, AGTR1, AHCYL1, AK7, AKT1, ALOX5, AMELY, ANKRD28, ANXA1, ANXA2, ANXA5, ANXA7, APC, APP, AQP1, AQP5, ARPP21, ARRB1,
ASIC1, ASS1, ATF1, ATF2, ATM, ATP1A1, ATP2A2, ATP4A, ATXN1, AXIN1, BAD, BCL10, BCL2, BCL6, BECN1, BID, BLNK, BRAF, BRSK1, BRSK2, BTK, C1R, C2CD5, C5AR1, CABP1,
CABP4, CABS1, CABYR, CACNA1B, CACNA1C, CACNA1D, CACNA1E, CACNA1H, CACNB1, CACNB2, CACNG2, CACYBP, CADPS, CALD1, CALM1, CAMK1, CAMK1D, CAMK2A, CAMK2B, CAMK2D, CAMK2G, CAMK4, CAMKK1, CAMKK2, CANX,
CAPN2, CARD11, CASK, CASQ2, CASR, CAV1, CBL, CCND1, CCR2, CCR5, CCR7, CD19, CD247, CD33, CD3G, CD44, CD5, CD6, CD79A, CDC20, CDC25C, CDCA8, CDH1, CDK1, CDK2,
CDK4, CDK5, CDK5R1, CDK9, CDKN1A, CDKN1B, CEACAM1, CEBPA, CEBPB, CENPE, CETN2, CFL1, CFTR, CHAT, CHEK2, CHRM4, CHRNA7, CHUK, CIB1, CLCN3, CLDN3, CNN1, CNN3, CNP, CNR1,
COX4I1, CPEB1, CPLX1, CREB1, CREBBP, CRK, CRTC2, CRYAA, CRYAB, CSF2RB, CSF3R, CSN1S1, CTNNB1, CUEDC2, CUL5, CXCR2, CXCR4, CYSLTR1, DAPK1, DAPK2, DAPK3, DCLK1, DDIT3, DGKA, DLG1,
DLG4, DLGAP1, DNM1, DNM1L, DOK1, DPYSL2, DRD2, DRD3, DUOX1, EEF2, EEF2K, EGFR, EIF2B5, EIF2S1, EIF4E, EIF4EBP1, EIF4G3, EIF6, ELK1, ELK3, ELK4, EPHA2, EPHB1, EPS15, ERBB2,
ERCC6L, ERF, ESR1, ESR2, ESYT1, ETS1, ETS2, EZR, F11R, FADD, FBXO43, FCER1G, FCGR2B, FCRL4, FGFR1, FLNA, FOS, FOSB, FOXO1, FOXO3, FPR2, FRS2, FSCB, FXYD1, FYN,
G6PD, GAB1, GABBR1, GABBR2, GABRB1, GABRB3, GABRG2, GAP43, GEM, GFPT1, GHR, GIT1, GJA1, GJB1, GJC1, GLO1, GNA11, GNAI2, GNAQ, GNG12, GPM6A, GRIA1, GRIA2, GRIA3, GRIA4,
GRIK1, GRIK5, GRIN1, GRIN2A, GRIN2B, GRM1, GRM5, GSK3A, GSK3B, GYS1, H2AX, H3-3A, H3-3B, H3C1, HBEGF, HCLS1, HCN2, HCRTR1, HDAC4, HDAC5, HDAC7, HDAC9, HES1, HK2, HMGCR,
HMGN1, HNRNPA1, HNRNPD, HNRNPL, HRAS, HSF1, HSPA5, HSPB1, HTR1A, HTR2C, IKBKB, IL6ST, ILK, INSR, IQGAP2, IRAK1, IRS1, ITGB1, ITGB1BP1, ITGB3, ITK, ITPKA, ITPR1, ITPR2, ITPR3,
JAK2, JPH2, JUN, JUNB, JUND, KALRN, KCNA2, KCNA4, KCNB1, KCND2, KCND3, KCNIP3, KCNJ11, KCNK10, KCNK18, KCNMA1, KCNN4, KCNQ4, KDR, KHDRBS1, KIF17, KIT, KLC1, KRAS, KSR1,
KSR2, LAT, LAT2, LCK, LCP2, LIFR, LIME1, LIPE, LMTK1, LPO, LRP4, LRRC7, LSP1, MAD2L1, MAOA, MAP2, MAP2K1, MAP2K3, MAP2K4, MAP2K5, MAP2K6, MAP2K7, MAP3K14, MAP3K5, MAP3K7,
MAP4, MAPK1, MAPK12, MAPK14, MAPK3, MAPK6, MAPK7, MAPK8, MAPKAPK2, MAPKAPK3, MAPKAPK5, MAPRE3, MAPT, MARCKS, MARK2, MBP, MCM3, MCU, MDM2, MECP2, MED1, MEF2A, MEF2C, MEF2D, MELK,
MET, MGMT, MIP, MITF, MKNK1, MKNK2, MOK, MOS, MS4A2, MSN, MST1R, MTOR, MUC1, MYB, MYBPC3, MYC, MYCL, MYF6, MYH2, MYH9, MYL12B, MYL2, MYL7, MYL9, MYLK,
MYLK2, MYO6, MYOG, NCF1, NCOR2, NDC80, NEDD4L, NEFL, NEFM, NEUROD1, NFATC1, NFATC2, NFATC3, NFKBIA, NFKBIB, NLRC4, NOLC1, NOS1, NOS3, NOX5, NPHS1, NPM1, NPR1, NPR2, NR1H2,
NR1H4, NR3C1, NR4A1, NR5A1, NRGN, NSF, NTRK1, NTRK2, NTRK3, NUAK1, NUMB, NUMBL, OCLN, OPRD1, OPRL1, OPRM1, ORAI1, P2RY1, P2RY2, PACS2, PAG1, PAK1, PARD3, PARL, PDC,
PDCD6IP, PDE4D, PDE6G, PDGFRA, PDGFRB, PDIA6, PDPK1, PDZD11, PEA15, PECAM1, PFN1, PHB2, PICK1, PIN1, PITPNM1, PKD2, PKLR, PLA2G4A, PLA2G6, PLCB1, PLCB3, PLCG1, PLCG2, PLCL1, PLD1,
PLK2, PLN, POLR2A, PPARG, PPARGC1A, PPP1CA, PPP1R12A, PPP1R14A, PPP1R14B, PPP1R1A, PPP1R1B, PPP1R2, PPP1R3A, PPP1R9B, PPP2CA, PPP3CA, PRKAA1, PRKAA2, PRKACA, PRKAR2A, PRKCA, PRKCB, PRKCD, PRKCH, PRKCQ,
PRKCZ, PRKD1, PRKDC, PSEN1, PSMC5, PTGIR, PTK2, PTK2B, PTPN11, PTPN5, PTPRA, PTPRR, PXN, RAB11FIP2, RAB5A, RAB5B, RACK1, RAF1, RAP1GAP, RAP1GAP2, RASGRF1, RASGRP2, RB1, RCHY1, RELA,
REM1, REM2, RGS18, RGS5, RHOA, RIMS1, RPH3A, RPL13A, RPS6, RPS6KA1, RPS6KA3, RPS6KA5, RPS6KB1, RPTOR, RRAD, RUNX1, RXRA, RYR1, RYR2, S100A11, S100A9, SCG5, SCN5A, SCNN1B, SCNN1G,
SDC4, SH2B1, SH2D3A, SHC1, SHC3, SIK1, SIRPA, SLC12A1, SLC12A3, SLC12A5, SLC14A2, SLC24A2, SLC6A3, SLC9A1, SLC9A3, SLN, SMAD1, SMAD2, SNAP23, SNAP25, SNAPIN, SNTA1, SOS1, SPHK1, SPR,
SPTAN1, SRC, SRF, SRI, STAT1, STAT3, STAT4, STAT5A, STATH, STC2, STIM1, STK11, STK17B, STK26, STK38, STK38L, STMN1, STX1A, STXBP1, STXBP3, STXBP5, SYK, SYN1, SYN2, SYNGAP1,
SYT1, SYT12, SYT2, SYT4, TAGLN, TBC1D4, TBXA2R, TH, TLE1, TNNI3, TNNT2, TOP2A, TP53, TPD52, TPH1, TPH2, TPM1, TPT1, TRPC3, TRPC4, TRPC5, TRPC6, TRPC7, TRPM4, TRPM7,
TRPV1, TRPV4, TRPV5, TRPV6, TSC2, TTK, TTN, VAMP2, VAMP7, VASP, VCL, VDR, VIM, WEE2, WNK1, WNK4, XRCC4, YWHAB, ZAP70
